GO term: ubiquitin protein ligase activity (part 2 of 2)
Species: Homo sapiens
Database: Gene Ontology annotations
Description: Catalysis of the transfer of ubiquitin to a substrate protein via the reaction X-ubiquitin + S = X + S-ubiquitin, where X is either an E2 or E3 enzyme, the X-ubiquitin linkage is a thioester bond, and the S-ubiquitin linkage is an amide bond: an isopeptide bond between the C-terminal glycine of ubiquitin and the epsilon-amino group of lysine residues in the substrate or, in the linear extension of ubiquitin chains, a peptide bond the between the C-terminal glycine and N-terminal methionine of ubiquitin residues.
Identifier: GO:0061630
Synonyms: protein ubiquitination activity; ubiquitin ligase activity
Parent terms: is a ubiquitin-protein transferase activity; is a ubiquitin-like protein ligase activity
Child terms with annotated genes: ubiquitin-ubiquitin ligase activity (17); histone ubiquitin ligase activity (16)
Aspect: molecular function
Evidence codes: EXP inferred from experiment; IBA biological aspect of ancestor; IC inferred by curator; IDA direct assay; IEA electronic annotation; IGI genetic interaction; IMP mutant phenotype; ISS sequence or structural similarity; NAS non-traceable author statement; TAS traceable author statement

Genes annotated directly, continued:
- UBE2C: enables, TAS
- MAEA: enables, EXP PMID:29911972; IEA
- ITCH (itchy E3 ubiquitin protein ligase): enables, NAS PMID:10940313; EXP PMID:14602072; IMP PMID:15051726; IDA PMID:15678106; 22 more
- TRIM36: enables, IDA (part of proteasome-mediated ubiquitin-dependent protein catabolic process; part of protein K48-linked ubiquitination; has input FOXA2; directly negatively regulates DNA-binding transcription factor activity) PMID:37875418; IMP PMID:41323265; IEA; ISS
- RNF10: enables, IDA PMID:24105792; IDA (has input RPS2; has input RPS3; part of protein monoubiquitination; part of ribosome-associated ubiquitin-dependent protein catabolic process) PMID:34348161; IDA (has input RPS2; has input RPS3; part of protein monoubiquitination; part of ribosome-associated ubiquitin-dependent protein catabolic process) PMID:34469731; IDA (has input RPS2; part of protein monoubiquitination; part of ribosome-associated ubiquitin-dependent protein catabolic process) PMID:39609413; 6 more
- RNF115: enables, EXP PMID:18819927; IDA (part of negative regulation of toll-like receptor signaling pathway; part of protein K11-linked ubiquitination; occurs in endoplasmic reticulum; has input RAB13; has input RAB1A) PMID:35343654; IEA; ISS; 1 more
- RNFT1: enables, IDA PMID:27485036; IEA; IBA
- ZNF598: enables, IDA PMID:28065601; IMP PMID:28132843; IDA (part of rescue of stalled cytosolic ribosome; has input RPS10; has input RPS20) PMID:28685749; IDA (has input RPS10; part of rescue of stalled cytosolic ribosome) PMID:30293783; 4 more
- TRIM48: enables, IDA (part of proteasome-mediated ubiquitin-dependent protein catabolic process; occurs in cytoplasm; has input PRMT1; directly negatively regulates N-methyltransferase activity) PMID:29186683; IEA; IBA
- UBE2D2: enables, IDA PMID:8530467
- ZNRF1: enables, IDA PMID:22797923; IDA (part of positive regulation of toll-like receptor 4 signaling pathway; occurs in plasma membrane; has input CAV1; directly negatively regulates protein sequestering activity) PMID:28593998; EXP PMID:33996800; IDA (has input TLR3) PMID:37158982; 2 more
- UBE4B: enables, IDA (part of ubiquitin-dependent protein catabolic process; has input KLHL22; directly negatively regulates ubiquitin-like ligase-substrate adaptor activity) PMID:36440598; IEA; ISS
- TTC3: enables, EXP PMID:20059950; EXP PMID:30696809; IEA
- CUL4A: enables, IDA (part of positive regulation of protein catabolic process; has input RBX1) PMID:20870715
- FANCL: enables, EXP PMID:12973351; EXP PMID:16916645; EXP PMID:19111657; IDA PMID:19589784; 2 more
- UBE3B: enables, IDA PMID:28003368; IEA; IBA
- TRIM7: enables, EXP PMID:25851810; IDA (part of antiviral innate immune response; occurs in cytoplasm) PMID:35893676; IEA; IBA
- TRAF3IP2: enables, IDA PMID:19825828; IEA
- RNF123: enables, IDA (has input CDKN1B; part of ubiquitin-dependent protein catabolic process; part of protein polyubiquitination) PMID:15531880; IDA (has input CDKN1B; part of ubiquitin-dependent protein catabolic process; part of protein polyubiquitination) PMID:16227581; IDA (has input NFKB1; part of protein maturation; part of positive regulation of canonical NF-kappaB signal transduction) PMID:25860612; IEA
- RNF166: enables, EXP PMID:27880896; IEA; IBA
- SMURF2: enables, EXP PMID:11016919; IDA (has input SMAD2; has input SMAD3) PMID:19122240; IDA (part of negative regulation of MyD88-dependent toll-like receptor signaling pathway; part of proteasome-mediated ubiquitin-dependent protein catabolic process; occurs in cytoplasm; has input MYD88; directly negatively regulates signaling adaptor activity) PMID:21897371; IDA (has input GSTP1; part of ubiquitin-dependent protein catabolic process; part of positive regulation of ferroptosis) PMID:38016474; 4 more
- RNF186: enables, EXP PMID:23896122; EXP PMID:31586034; IDA (has input EPHB2; directly positively regulates protein binding) PMID:33280498; EXP PMID:34623328; 2 more
- TRAF4: enables, EXP PMID:31076633; EXP PMID:32357935; EXP PMID:33991522; IEA
- UBE2D1: enables, IDA PMID:8530467
- CCNB1IP1 (cyclin B1 interacting protein 1): enables, IDA PMID:12612082; IEA; IBA
- STUB1: enables, EXP PMID:11557750; IDA PMID:14610072; EXP PMID:15466472; IMP (has input SMAD3; part of proteasome-mediated ubiquitin-dependent protein catabolic process) PMID:15781469; 12 more
- RNF26 (ring finger protein 26): enables, IDA PMID:25254379; IDA PMID:27368102; IDA (occurs in endoplasmic reticulum membrane; has input SQSTM1) PMID:33472082; IEA; 1 more
- RCHY1: enables, EXP PMID:19043414; IDA PMID:19483087; IDA PMID:33909987; TAS; 2 more
- RMND5A (required for meiotic nuclear division 5 homolog A): enables, EXP PMID:29911972; IEA
- RNF182: enables, EXP PMID:18298843; IEA
- TRIM45: enables, IDA PMID:28542145; IDA (part of proteasome-mediated ubiquitin-dependent protein catabolic process; part of negative regulation of inflammatory response; part of protein K48-linked ubiquitination; occurs in cytoplasm; has input TAB2) PMID:36681779; IEA; IBA
- TRIM22: enables, EXP PMID:18656448; EXP PMID:25683609; IDA (part of positive regulation of defense response to virus by host; part of protein K63-linked ubiquitination; has input RIGI; directly positively regulates pattern recognition receptor activity) PMID:36159777; IEA; 1 more
- RNF31: enables, EXP PMID:17006537; EXP PMID:19136968; EXP PMID:20005846; IDA PMID:28481331; 2 more
- SH3RF3: enables, IMP PMID:20696164; IEA; IBA
- ARIH2: enables, EXP PMID:16118314; EXP PMID:17646546; EXP PMID:19340006; IDA PMID:31253590; 5 more
- ASB12: contributes to, IDA PMID:16325183; IBA
- RNF181: enables, EXP PMID:18331836; IDA (has input PSMC2; part of protein monoubiquitination) PMID:24811749; EXP PMID:26711259; IEA; 1 more
- XIAP: enables, EXP PMID:19473982; EXP PMID:20154138; EXP PMID:21931591; EXP PMID:22304967; 9 more
- TRIM25 (tripartite motif containing 25): enables, IDA (directly positively regulates signaling adaptor activity) PMID:16352599; IDA (directly negatively regulates protein-macromolecule adaptor activity) PMID:16352599; IDA (part of antiviral innate immune response; has input RIGI) PMID:17392790; IDA (part of cytoplasmic pattern recognition receptor signaling pathway; has input RIGI) PMID:17392790; 6 more
- TRAF6: enables, IDA PMID:15125833; IDA (directly positively regulates MAP kinase kinase kinase activity) PMID:15465037; IDA PMID:17135271; IDA (has input MAP3K7; directly positively regulates protein serine/threonine kinase activity) PMID:18758450; 15 more
- NEURL3 (neuralized E3 ubiquitin protein ligase 3): enables, EXP PMID:35792897; IDA (part of positive regulation of proteasomal protein catabolic process; has input DUSP1; directly negatively regulates MAP kinase tyrosine/serine/threonine phosphatase activity) PMID:38667302; IEA; IBA
- AREL1: enables, EXP PMID:23479728; IDA PMID:25752577; IEA; IBA
- UBR2: enables, IDA PMID:15548684; IDA (part of positive regulation of T cell receptor signaling pathway; part of protein K63-linked ubiquitination; occurs in cytoplasm; has input LCK; directly positively regulates protein tyrosine kinase activity) PMID:38225265; IEA; ISS; 1 more
- RNF111: enables, IMP (part of positive regulation of transforming growth factor beta receptor signaling pathway; has input SMAD7) PMID:16601693; EXP PMID:23751493; TAS; IEA; 1 more

Genes annotated directly: enables, IBA (50):
- RNF150 (ring finger protein 150)
- NHLRC3 (NHL repeat containing 3)
- RFPL4AL1 (ret finger protein like 4A like 1)
- RNF229 (ring finger protein 229)
- RNF227 (ring finger protein 227)
- RNF228 (ring finger protein 228)
- RNF44 (ring finger protein 44)
- TRIM75 (tripartite motif containing 75)
- RNF225 (ring finger protein 225)
- HERC2P3 (HERC2 pseudogene 3)
- TRIM43B (tripartite motif containing 43B)
- TRIM14 (tripartite motif containing 14)
- TRIM64C (tripartite motif containing 64C)
- RNF215 (ring finger protein 215)
- RNF151 (ring finger protein 151)
- RFPL2 (ret finger protein like 2)
- TRIM49B (tripartite motif containing 49B)
- HERC6 (HECT and RLD domain containing E3 ubiquitin protein ligase family member 6)
- TRIM44 (TRIM family member 44)
- TRIM51G (tripartite motif-containing 51G)
- RFPL3 (ret finger protein like 3)
- RNF148 (ring finger protein 148)
- ARK2N (arkadia (RNF111) N-terminal like PKA signaling regulator 2N)
- RFPL4A (ret finger protein like 4A)
- TRIM66 (tripartite motif containing 66)
- TRIM60 (tripartite motif containing 60)
- RNF208 (ring finger protein 208)
- TRIM49C (tripartite motif containing 49C)
- TRIM51 (tripartite motif-containing 51)
- RNF175 (ring finger protein 175)
- GID4 (GID complex subunit 4 homolog)
- NEURL2 (neuralized E3 ubiquitin protein ligase 2)
- BSPRY (B-box and SPRY domain containing)
- RFPL1 (ret finger protein like 1)
- RFPL4B (ret finger protein like 4B)
- LONRF1 (LON peptidase N-terminal domain and ring finger 1)
- LONRF3 (LON peptidase N-terminal domain and ring finger 3)
- SIAH3 (siah E3 ubiquitin protein ligase family member 3)
- TRIM49D1 (tripartite motif containing 49D1)
- RNF223 (ring finger protein 223)
- TRIM54 (tripartite motif containing 54)
- RPGR (retinitis pigmentosa GTPase regulator)
- TRIM49 (tripartite motif containing 49)
- SHARPIN (SHANK associated RH domain interactor)
- TRIM73 (tripartite motif containing 73)
- MEFV (MEFV innate immunity regulator, pyrin)
- TRIM43 (tripartite motif containing 43)
- TRIM61 (tripartite motif containing 61)
- NEURL4 (neuralized E3 ubiquitin protein ligase 4)
- TRIM74 (tripartite motif containing 74)

Genes annotated directly: enables, IEA (26):
- A0ABJ7H351
- ARMC5 (armadillo repeat containing 5)
- BTRC (beta-transducin repeat containing E3 ubiquitin protein ligase)
- CHFR (checkpoint with forkhead and ring finger domains)
- DZIP3 (DAZ interacting zinc finger protein 3)
- E4F1 (E4F transcription factor 1)
- FBXO30 (F-box protein 30)
- FBXO4 (F-box protein 4)
- FBXO40 (F-box protein 40)
- HECTD3 (HECT domain E3 ubiquitin protein ligase 3)
- HECTD4 (HECT domain E3 ubiquitin protein ligase 4)
- HERC1 (HECT and RLD domain containing E3 ubiquitin protein ligase family member 1)
- LNX1 (ligand of numb-protein X 1)
- MARCHF10 (membrane associated ring-CH-type finger 10)
- MARCHF11 (membrane associated ring-CH-type finger 11)
- MARCHF3 (membrane associated ring-CH-type finger 3)
- MARCHF4 (membrane associated ring-CH-type finger 4)
- MARCHF9 (membrane associated ring-CH-type finger 9)
- MID1 (midline 1)
- RABGEF1 (RAB guanine nucleotide exchange factor 1)
- RAD18 (RAD18 E3 ubiquitin protein ligase)
- RNF169 (ring finger protein 169)
- RNF187 (ring finger protein 187)
- UBR7 (ubiquitin protein ligase E3 component n-recognin 7)
- WSB1 (WD repeat and SOCS box containing 1)
- ZNFX1 (zinc finger NFX1-type containing 1)

Genes annotated directly: enables, IBA; IEA (5):
- TRIM64B (tripartite motif containing 64B)
- BIRC8 (baculoviral IAP repeat containing 8)
- TRIM64 (tripartite motif containing 64)
- LONRF2 (LON peptidase N-terminal domain and ring finger 2)
- TRIM77 (tripartite motif containing 77)

Genes annotated directly: enables, IEA; ISS; IBA (12):
SIAH2, RNF145, PHF7, ANKIB1, RNF133, TRIM38, NEURL1B, RNF121, RNF217, RNF19A, MKRN2, CBLL1

Genes annotated directly: enables, IEA; ISS (5):
- ZSWIM2 (zinc finger SWIM-type containing 2)
- RNF212B (ring finger protein 212B)
- UBOX5 (U-box domain containing 5)
- RNF112 (ring finger protein 112)
- UBE4A (ubiquitination factor E4A)

Genes annotated directly: contributes to, IEA (10):
MED1, MED10, MED11, MED12, MED17, MED21, MED30, MED31, MED7, MED8

Genes annotated directly: enables, IEA; IBA (40):
RNF40, NOSIP, RNF20, NEURL1, MKRN4P, TRIM4, MGRN1, TRIM68, G2E3, RNF149, RNF180, TRIM17, HECW2, TRIM39, DTX1, MIB1, HECTD2, TRIM58, RNFT2, HERC3, BIRC3, TRIM33, PJA1, TRIML2, RNF130,
DTX2, TRIM35, HERC4, HACE1, BIRC2, TRIML1, RING1, UBR3, RAG1, TRIM5, BARD1, TRIM34, TRIM71, PDZRN3, TRIM72

Genes annotated directly: contributes to, IBA (7):
ANAPC10, FBXW11, NCCRP1, FBXO17, FBXO27, FBXO2, FBXO44

Shown not to apply (2):
- PEX12 (peroxisomal biogenesis factor 12): enables, IDA PMID:24662292
- RCHY1 : enables, IDA PMID:20452352

Complexes and other annotated entities (168):
- CRL4-DCAF14 E3 ubiquitin ligase complex, CUL4A variant: enables, NAS PMID:16949367
- ZYG11B: enables, NAS PMID:22649776
- CRL3 E3 ubiquitin ligase complex, KLHL30 variant: enables, NAS PMID:29249570
- SCF E3 ubiquitin ligase complex, FBXO10 variant: enables, NAS PMID:34445249
- SCF E3 ubiquitin ligase complex, LMO7 variant: enables, NAS PMID:34445249
- SCF E3 ubiquitin ligase complex, FBXO47 variant: enables, NAS PMID:34445249
- SCF E3 ubiquitin ligase complex, FBXO42 variant: enables, NAS PMID:34445249
- SCF E3 ubiquitin ligase complex, FBXO28 variant: enables, NAS PMID:34445249
- CRL3 E3 ubiquitin ligase complex, KLHL29 variant: enables, NAS PMID:29249570
- GID E3 ubiquitin ligase complex, RMND5B-RANBP9 variant: enables, NAS PMID:35682545
- SCF E3 ubiquitin ligase complex, FBXO16 variant: enables, NAS PMID:34445249
- SCF E3 ubiquitin ligase complex, FBXO11 variant: enables, NAS PMID:34445249
- CRL3 E3 ubiquitin ligase complex, KLHL17 variant: enables, NAS PMID:29249570
- SCF E3 ubiquitin ligase complex, FBXO31 variant: enables, NAS PMID:34445249
- CRL4-DCAF8 E3 ubiquitin ligase complex, CUL4A variant: enables, NAS PMID:16949367
- CRL4-DDB2 E3 ubiquitin ligase complex, CUL4A variant: enables, EXP PMID:22118460
- CRL3 E3 ubiquitin ligase complex, KBTBD13 variant: enables, NAS PMID:22542517
- CRL3 E3 ubiquitin ligase complex, KBTBD2 variant: enables, NAS PMID:37628845
- CRL4-DCAF1 E3 ubiquitin ligase complex, CUL4A variant: enables, IDA PMID:34595758
- CRL3 E3 ubiquitin ligase complex, KLHL12 variant: enables, NAS PMID:29249570
- SCF E3 ubiquitin ligase complex, BTRC variant: enables, NAS PMID:34445249
- SCF E3 ubiquitin ligase complex, FBXO3 variant: enables, NAS PMID:20596027
- CRL4-DCAF16 E3 ubiquitin ligase complex, CUL4A variant: enables, NAS PMID:16949367
- CRL4-DCAF10 E3 ubiquitin ligase complex, CUL4B variant: enables, NAS PMID:33898171
- CRL3 E3 ubiquitin ligase complex, KLHL38 variant: enables, NAS PMID:29249570
- CRL3 E3 ubiquitin ligase complex, KLHL28 variant: enables, NAS PMID:29249570
- CRL3 E3 ubiquitin ligase complex, KLHL3 variant: enables, NAS PMID:29249570
- SCF E3 ubiquitin ligase complex, FBXO21 variant: enables, NAS PMID:34445249
- CRL4-DCAF15 E3 ubiquitin ligase complex, CUL4A variant: enables, IDA PMID:31693891
- CRL3 E3 ubiquitin ligase complex, KLHL23 variant: enables, NAS PMID:29249570
- CRL3 E3 ubiquitin ligase complex, KLHL8 variant: enables, NAS PMID:29249570
- VHL-Elongin C-Elongin B E3 ubiquitin ligase complex: enables, NAS PMID:28591624
- CRL3 E3 ubiquitin ligase complex, KBTBD8 variant: enables, IDA PMID:26399832
- SCF E3 ubiquitin ligase complex, TSPAN17 variant: enables, NAS PMID:34445249
- SCF E3 ubiquitin ligase complex, FBXO33 variant: enables, NAS PMID:34445249
- CRL3 E3 ubiquitin ligase complex, KLHL1 variant: enables, NAS PMID:29249570
- SCF E3 ubiquitin ligase complex, FBXO36 variant: enables, NAS PMID:34445249
- SCF E3 ubiquitin ligase complex, FBXO38 variant: enables, NAS PMID:34445249
- SCF E3 ubiquitin ligase complex, FBXW9 variant: enables, NAS PMID:15520277
- CRL4-DCAF17 E3 ubiquitin ligase complex, CUL4A variant: enables, NAS PMID:16949367
- CRL4-DCAF12 E3 ubiquitin ligase complex, CUL4A variant: enables, NAS PMID:16949367
- CRL3 E3 ubiquitin ligase complex, KLHL4 variant: enables, NAS PMID:29249570
- CRL3 E3 ubiquitin ligase complex, SPOPL variant: enables, NAS PMID:22632832
- LRR1-Elongin C-Elongin B E3 ubiquitin ligase complex: enables, NAS PMID:22649776
- CRL4-DCAF13 E3 ubiquitin ligase complex, CUL4A variant: enables, NAS PMID:16949367
- CRL3 E3 ubiquitin ligase complex, KLHL10 variant: enables, NAS PMID:29249570
- CRL3 E3 ubiquitin ligase complex, KLHL2 variant: enables, NAS PMID:29249570
- FEB1C-Elongin C-Elongin B E3 ubiquitin ligase complex: enables, NAS PMID:33398168
- CRL4-AMBRA1 E3 ubiquitin ligase complex, CUL4B variant: enables, NAS PMID:25499913
- Luminal surveillance complex: enables, NAS PMID:40593878
- CRL3 E3 ubiquitin ligase complex, KLHL31 variant: enables, NAS PMID:29249570
- CRL4-DCAF4 E3 ubiquitin ligase complex, CUL4A variant: enables, NAS PMID:30945288
- BRCC E3 ubiquitin ligase complex: enables, IDA PMID:14636569
- SCF E3 ubiquitin ligase complex, FBXW7 variant: enables, NAS PMID:34445249
- CRL3 E3 ubiquitin ligase complex, ENC1 variant: enables, NAS PMID:29249570
- CRL4-ERCC8 E3 ubiquitin ligase complex, CUL4A variant: enables, IDA PMID:22118460
- CRL3 E3 ubiquitin ligase complex, KLHL11 variant: enables, NAS PMID:29249570
- SCF E3 ubiquitin ligase complex, FBXO6 variant: enables, NAS PMID:34445249
- CRL3 E3 ubiquitin ligase complex, KLHL41 variant: enables, NAS PMID:29249570
- SCF E3 ubiquitin ligase complex, CCNF variant: enables, NAS PMID:20596027
- CRL3 E3 ubiquitin ligase complex, SPOP variant: enables, NAS PMID:22632832
- CRL4-DCAF6 E3 ubiquitin ligase complex, CUL4A variant: enables, NAS PMID:28212551
- CRL3 E3 ubiquitin ligase complex, KLHL20 variant: enables, NAS PMID:29249570
- CRL3 E3 ubiquitin ligase complex, KLHL9 variant: enables, NAS PMID:29249570
- CRL3 E3 ubiquitin ligase complex, KLHL14 variant: enables, NAS PMID:29249570
- SCF E3 ubiquitin ligase complex, FBXO4 variant: enables, NAS PMID:34445249
- CRL4-CRBN E3 ubiquitin ligase complex, CUL4B variant: enables, EXP PMID:25108355
- CRL3 E3 ubiquitin ligase complex, IPP variant: enables, NAS PMID:29249570
- CRL3 E3 ubiquitin ligase complex, KBTBD6-KBTBD7 variant: enables, IDA PMID:25684205
- SCF E3 ubiquitin ligase complex, FBXO8 variant: enables, NAS PMID:34445249
- TRAF2-TIFA E3 ubiquitin ligase complex: enables, IDA PMID:29581234
- Ribosome quality control complex: enables, NAS PMID:35452614
- SCF E3 ubiquitin ligase complex, FBXW4 variant: enables, NAS PMID:34445249
- SCF E3 ubiquitin ligase complex, FBXO40 variant: enables, NAS PMID:34445249
- SCF E3 ubiquitin ligase complex, FBXW8-CUL7 variant: enables, NAS PMID:35982156
- TRAF6-TIFA E3 ubiquitin ligase complex: enables, IDA PMID:15492226
- PRAME-Elongin C-Elongin B E3 ubiquitin ligase complex: enables, IDA PMID:21822215
- CRL4-DCAF14 E3 ubiquitin ligase complex, CUL4B variant: enables, NAS PMID:16949367
- SCF E3 ubiquitin ligase complex, FBXW12 variant: enables, NAS PMID:26171402
- FEM1A-Elongin C-Elongin B E3 ubiquitin ligase complex: enables, NAS PMID:33398168
- Non-canonical FBXO45-MYCBP2-SKP1 E3 ubiquitin ligase complex: enables, NAS PMID:34445249
- SCF E3 ubiquitin ligase complex, FBXO17 variant: enables, NAS PMID:34445249
- SCF E3 ubiquitin ligase complex, FBXO34 variant: enables, NAS PMID:34445249
- CRL4-DCAF7 E3 ubiquitin ligase complex, CUL4A variant: enables, NAS PMID:16949367
- GID E3 ubiquitin ligase complex, RMND5A-RANBP10 variant: enables, NAS PMID:35682545
- CRL4-AMBRA1 E3 ubiquitin ligase complex, CUL4A variant: enables, NAS PMID:25499913
- CRL4-DCAF16 E3 ubiquitin ligase complex, CUL4B variant: enables, NAS PMID:16949367
- GID E3 ubiquitin ligase complex, RMND5B-RANBP10 variant: enables, NAS PMID:35682545
- CRL3 E3 ubiquitin ligase complex, KLHL36 variant: enables, NAS PMID:29249570
- SCF E3 ubiquitin ligase complex, FBXO39 variant: enables, NAS PMID:34445249
- VCP-AMFR AAA ATPase complex: enables, NAS PMID:24424410
- SCF E3 ubiquitin ligase complex, FBXO27 variant: enables, NAS PMID:34445249
- TP53-MDM2 transcription regulation complex: enables, IDA PMID:17310983
- KLHDC10-Elongin C-Elongin B E3 ubiquitin ligase complex: enables, NAS PMID:29779948
- USP7-TRIM27 ubiquitinase/deubiquitinase complex: enables, IDA PMID:24144979
- CRL3 E3 ubiquitin ligase complex, KBTBD4 variant: enables, NAS PMID:37628845
- CRL4-DCAF13 E3 ubiquitin ligase complex, CUL4B variant: enables, NAS PMID:16949367
- KLHDC2: enables, NAS PMID:29779948
- CRL4-DCAF17 E3 ubiquitin ligase complex, CUL4B variant: enables, NAS PMID:16949367
- SCF E3 ubiquitin ligase complex, FBXL15 variant: enables, IDA PMID:21572392
- CRL4-DCAF7 E3 ubiquitin ligase complex, CUL4B variant: enables, NAS PMID:16949367
- SCF E3 ubiquitin ligase complex, FBXO24 variant: enables, NAS PMID:34445249
- CRL3 E3 ubiquitin ligase complex, KLHL25 variant: enables, NAS PMID:29249570
- SCF E3 ubiquitin ligase complex, FBXL5 variant: enables, IDA PMID:19762597
- CRL3 E3 ubiquitin ligase complex, KLHL42 variant: enables, NAS PMID:29249570
- CRL3 E3 ubiquitin ligase complex, KLHL13 variant: enables, NAS PMID:29249570
- SCF E3 ubiquitin ligase complex, FBXW2 variant: enables, NAS PMID:34445249
- SCF E3 ubiquitin ligase complex, FBXW5 variant: enables, NAS PMID:34445249
- ZER1-Elongin C-Elongin B E3 ubiquitin ligase complex: enables, NAS PMID:22649776
- GID E3 ubiquitin ligase complex, RMND5A-RANBP9 variant: enables, NAS PMID:35682545
- SCF E3 ubiquitin ligase complex, SKP2 variant: enables, IDA PMID:11961546
- CRL3 E3 ubiquitin ligase complex, KBTBD3 variant: enables, NAS PMID:31898230
- CRL3 E3 ubiquitin ligase complex, KLHL40 variant: enables, NAS PMID:29249570
- CRL3 E3 ubiquitin ligase complex, KLHL15 variant: enables, NAS PMID:29249570
- CRL4-DCAF10 E3 ubiquitin ligase complex, CUL4A variant: enables, NAS PMID:16949367
- CRL3 E3 ubiquitin ligase complex, KLHL7 variant: enables, NAS PMID:29249570
- CRL3 E3 ubiquitin ligase complex, SPOP-SPOPL variant: enables, NAS PMID:22632832
- KPC E3 ubiquitin ligase complex: enables, IDA PMID:16227581
- CRL4-CDT2 E3 ubiquitin ligase complex, CUL4A variant: enables, NAS PMID:16861906
- CRL4-DCAF11 E3 ubiquitin ligase complex, CUL4B variant: enables, NAS PMID:16949367
- CRL4-DCAF11 E3 ubiquitin ligase complex, CUL4A variant: enables, NAS PMID:16949367
- CRL4-DCAF8 E3 ubiquitin ligase complex, CUL4B variant: enables, NAS PMID:16949367
- FEB1B-Elongin C-Elongin B E3 ubiquitin ligase complex: enables, NAS PMID:15601820
- SCF E3 ubiquitin ligase complex, FBXO32 variant: enables, NAS PMID:34445249
- CRL3 E3 ubiquitin ligase complex, KLHL21 variant: enables, NAS PMID:29249570
- CRL3 E3 ubiquitin ligase complex, KLHL32 variant: enables, NAS PMID:29249570
- SCF E3 ubiquitin ligase complex, FBH1 variant: enables, NAS PMID:34445249
- CRL3 E3 ubiquitin ligase complex, KEAP1 variant: enables, IDA PMID:15601839
- CRL4-DCAF9 E3 ubiquitin ligase complex, CUL4B variant: enables, IDA PMID:27113764
- CRL4-DCAF5 E3 ubiquitin ligase complex, CUL4A variant: enables, NAS PMID:29691401
- CRL3 E3 ubiquitin ligase complex, KLHL22 variant: enables, IDA PMID:37788672
- CRL3 E3 ubiquitin ligase complex, KLHL6 variant: enables, NAS PMID:29249570
- SCF E3 ubiquitin ligase complex, FBXO25 variant: enables, NAS PMID:34445249
- CRL4-DDB2 E3 ubiquitin ligase complex, CUL4B variant: enables, ISS
- SCF E3 ubiquitin ligase complex, FBXO2 variant: enables, NAS PMID:34445249
- CRL4-DCAF15 E3 ubiquitin ligase complex, CUL4B variant: enables, NAS PMID:31452512
- SCF E3 ubiquitin ligase complex, FBXO41 variant: enables, NAS PMID:34445249
- CRL3 E3 ubiquitin ligase complex, KLHL16 variant: enables, NAS PMID:29249570
- TP53-MDM2-MDM4 transcription regulation complex: enables, NAS PMID:30689920
- CRL3 E3 ubiquitin ligase complex, KLHL34 variant: enables, NAS PMID:29249570
- SCF E3 ubiquitin ligase complex, FBXO44 variant: enables, NAS PMID:34445249
- CRL3 E3 ubiquitin ligase complex, KLHL24 variant: enables, NAS PMID:29249570
- SCF E3 ubiquitin ligase complex, FBXO30 variant: enables, NAS PMID:34445249
- SCF E3 ubiquitin ligase complex, FBXO22 variant: enables, NAS PMID:34445249
- CRL4-DCAF5 E3 ubiquitin ligase complex, CUL4B variant: enables, NAS PMID:29691401
- SCF E3 ubiquitin ligase complex, FBXO46 variant: enables, NAS PMID:34445249
- CRL3 E3 ubiquitin ligase complex, KLHL35 variant: enables, NAS PMID:29249570
- CRL4-CDT2 E3 ubiquitin ligase complex, CUL4B variant: enables, NAS PMID:16861906
- Silencing factor of the integrated stress response complex: enables, IDA PMID:38297121
- SCF E3 ubiquitin ligase complex, FBXW10 variant: enables, NAS PMID:20498703
- KLHDC3: enables, NAS PMID:34743205
- CRL4-DCAF12 E3 ubiquitin ligase complex, CUL4B variant: enables, NAS PMID:16949367
- CRL3 E3 ubiquitin ligase complex, KLHL18 variant: enables, NAS PMID:29249570
- CRL4-DCAF6 E3 ubiquitin ligase complex, CUL4B variant: enables, NAS PMID:28212551
- CRL4-DCAF9 E3 ubiquitin ligase complex, CUL4A variant: enables, IDA PMID:27113764
- CRL3 E3 ubiquitin ligase complex, KLHL5 variant: enables, NAS PMID:29249570
- SCF E3 ubiquitin ligase complex, FBXW11 variant: enables, NAS PMID:20498703
- SCF E3 ubiquitin ligase complex, FBXO5 variant: enables, NAS PMID:34445249
- CRL4-DCAF4 E3 ubiquitin ligase complex, CUL4B variant: enables, NAS PMID:30945288
- CRL4-CRBN E3 ubiquitin ligase complex, CUL4A variant: enables, NAS PMID:25108355
- SCF E3 ubiquitin ligase complex, FBXO43 variant: enables, NAS PMID:34445249
- APPBP2: enables, NAS PMID:22649776
- MAVS-TRAF3 E3 ubiquitin ligase complex: enables, NAS PMID:25847972
- Fanconi anemia ubiquitin ligase complex: enables, IDA PMID:24910428
- SCF E3 ubiquitin ligase complex, FBXO15 variant: enables, NAS PMID:34445249
- SCF E3 ubiquitin ligase complex, FBXO9 variant: enables, NAS PMID:34445249
- SCF E3 ubiquitin ligase complex, FBXO7 variant: enables, NAS PMID:34445249
- CRL3 E3 ubiquitin ligase complex, KLHL26 variant: enables, NAS PMID:29249570

Further genes annotated to more specific terms (3):
- PCGF5 (polycomb group ring finger 5)
- UBE2K (ubiquitin conjugating enzyme E2 K)
- PCGF3 (polycomb group ring finger 3)
